Transcription factor: Etv6 (ets variant 6) (part 2 of 3)
Species: Mus musculus
Database: UniBind robust binding sites
Method: ChIP-seq peaks with a well-placed motif match, within 1000 bases of a transcription start site; from most of the collection's experiments

Genes with a site, most supported first, continued:
Ciao1, Tmem127, Dusp2, Fahd2a, Morrbid, Zc3h6, Gm10762, Chchd5, Ckap2l, Gm14023, Stk35, Snrpb, Idh3b, Vps16, Pced1a, Mrps26, 4930473A02Rik, Ubox5, Fastkd5, Itpa, Pank2, Tmem230, Shld1, Mcm8, Trmt6,
Mkks, Slx4ip, Gm56450, Tasp1, Snrpb2, Zfp133-ps, Naa20, Crnkl1, Cfap61, Xrn2, Nxt1, Zfp120, Gins1, Fkbp1a, ENSMUSG00000087433, Psmf1, Csnk2a1, Rbck1, Trib3, H13, Bcl2l1, Tm9sf4, Pofut1, Plagl2, Cdk5rap1,
Zfp341, ENSMUSG00000097602, Raly, Mmp24os1, Eif6, Gm16098, Uqcc1, Ergic3, 6430550D23Rik, Cpne1, Rbm12, Gm28036, Nfs1, Romo1, Cnbd2, Scand1, Norad, Aar2, Rab5if, 5430405H02Rik, Rpn2, Mroh8, Manbal, Ctnnbl1, Tti1,
Rprd1b, Snhg17, Ralgapb, Ppp1r16b, Oser1, ENSMUSG00000099632, Ttpal, Serinc3, 0610039K10Rik, Ywhab, Tomm34, Stk4, Sys1, Gm14302, Gm20458, Pigt, Acot8, Zswim3, Slc35h1, Trp53rka, Eya2, Zmynd8, Ncoa3, Gm11464, Trp53rkb,
Ddx27, Slc9a8, Rnf114, Spata2, Ptpn1, Mocs3, Dpm1, ENSMUSG00000093752, Nfatc2, Zfp64, Rtf2, LOC118568483, Rae1, Stx16, Gnasas1, ENSMUSG00000098342, ENSMUSG00000098535, Atp5f1e, Prelid3b, Psma7, Ss18l1, Adrm1, Rps21, Mir3091, Dido1,
Gid8, Arfgap1, Ppdpf, Fndc11, Gmeb2, Rtel1, Zgpat, Arfrp1, Dnajc5, Uckl1, Prpf6, Pex2, Impa1, Rbis, Ythdf3, ENSMUSG00000048106, Nceh1, Mynn, Zmat3, Pik3ca, Mfn1, Actl6a, Ndufb5, Mrpl47, Ttc14,
Ccdc39, Dnajc19, Atp11b, Dcun1d1, ENSMUSG00000085655, Acad9, Cetn4, Bbs12, Gm43439, Afg2a, Nudt6, 4930594O21Rik, Plk4, Mfsd8, Abhd18, Gm2011, 6430590A07Rik, Jade1, 4930577N17Rik, Elf2, Gm37170, Ufm1, Supt20, Exosc8, Alg5,
Commd2, Mbnl1, Dhx36, Slc33a1, Gmps, Tiparp, 4931440P22Rik, Ccnl1, Gm37305, Gfm1, Ift80, Smc4, Nmd3, Serpini1, Pdcd10, Ppid, Map9, Plrg1, Mnd1, ENSMUSG00000074513, Tmem154, Gatb, ENSMUSG00000085527, Rps3a1, Gm37933,
Etv3, Sh2d2a, Mrpl24, Mettl25b, Isg20l2, Gpatch4, 1700113A16Rik, Slc25a44, Ssr2, Khdc4, Gm43714, Mtx1, Dpm3, Slc50a1, Flad1, Cks1b, Shc1, Pygo2, Adar, Tpm3, Rab13, Rps27, Dennd4b, Ints3, Them4,
Mrpl9, Oaz3, Pogz, Psmb4, Zfp687, ENSMUSG00000085956, Vps72, Lysmd1, Scnm1, Gabpb2, Gm16740, Cdc42se1, Mllt11, Setdb1, Mcl1, Tars2, Prpf3, Gm26594, Mrps21, C920021L13Rik, Vps45, Otud7b, Sf3b4, ENSMUSG00000097204, Bola1,
H3c15, Gm20632, H2ac19, ENSMUSG00000106587, H2ac18, Gm20634, ENSMUSG00000105610, Gm20633, Txnip, Rbm8a, 6330549D23Rik, Rnf115, Polr3c, Chd1l, Gm43075, Sec22b, Gm15999, Gdap2, Wdr3, Ttf2, Sike1, Hipk1, Dclre1b, Ap4b1, Gm43064,
Rsbn1, Phtf1, Phtf1os, St7l, Capza1, Cttnbp2nl, Lrif1, Lamtor5, Rbm15, Gstm4, Gnai3, Cyb561d1, Psma5, ENSMUSG00000085102, Tmem167b, Taf13, Prpf38b, Rnpc3, S1pr1, Cdc14a, Rtca, Dbt, Sass6, Trmt13, Slc35a3,
Dnttip2, ENSMUSG00000057359, Mir760, ENSMUSG00000105057, Arln, 4933405D12Rik, Mettl14, Ap1ar, Gm43653, Gar1, Rpl34, Gm42997, Aimp1, Tbck, Ints12, Gstcd, Ppa2, Gm43254, Cisd2, Ube2d3, 4930539J05Rik, Slc39a8, Lamtor3, Gm43689, Trmt10a,
Mttp, Adh5, Eif4e, Mir1956, Rap1gds1, Stpg2, Gbp7, Gtf2b, Bcl10, 2410004B18Rik, Rpf1, Prkacb, Miga1, Zzz3, Lrriq3, Fpgt, Zranb2, ENSMUSG00000105834, Srsf11, Lrrc40, Gm43362, Tmem68, Tgs1, Ubxn2b, Rab2a,
Ints8, Dpy19l4, Virma, Rad54b, Rbm12b1, Nbn, Rmdn1, Ccnc, Pnisr, Coq3, Map3k7, Casp8ap2, Mdn1, ENSMUSG00000081592, Lyrm2, Pnrc1, Rngtt, Gm11934, Rars2, Orc3, Slc35a1, Smim8, C9orf72, ENSMUSG00000084828, Aco1,
Dnaja1, Mir207, Smu1, Bag1, Chmp5, Nfx1, Nol6, Dcaf12, Pigo, Stoml2, Tln1, Creb3, Gba2, Rgp1, Clta, Gne, Melk, Zcchc7, Zbtb5, 1700055D18Rik, Tomm5, Trmt10b, Exosc3, Dcaf10, Ncbp1,
Tstd2, Trmo, Tbc1d2, Erp44, Invs, Tex10, Zfp189, Mrpl50, Rnf20, Smc2, Smc2os, Dnajc25, ENSMUSG00000092345, E130308A19Rik, Inip, Prpf4, Cdc26, Wdr31, Alad, Pole3, 4933430I17Rik, Kdm4c, ENSMUSG00000085482, Zdhhc21, Rraga,
Haus6, Rps6, Caap1, Plaa, Mysm1, ENSMUSG00000086251, Tm2d1, ENSMUSG00000088548, Usp1, Itgb3bp, Mier1, Dnai4, Oma1, Usp24, Pars2, Ttc4, Tmem59, Tceanc2, Magoh, Czib, Orc1, Prpf38a, Cc2d1b, Gm12743, Kti12,
Spata6, Cmpk1, Gm24045, Atpaf1, Nsun4, Lrrc41, Uqcrh, Tmem69, Nasp, Mutyh, Toe1, ENSMUSG00000086417, Btbd19, Rps8, Gm26330, Snord55, Kif2c, ENSMUSG00000095676, ENSMUSG00000094405, ENSMUSG00000096280, Dmap1, Dph2, Med8, Szt2, Ebna1bp2,
Cfap57, Zfp691, Ppih, Ppcs, Zmynd12, Foxj3, Frg2f1, Zfp69, Zmpste24, Cap1, Ppie, Mycbp, Utp11, Sf3a3, Mtf1, Yrdc, 1110065P20Rik, Gnl2, Dnali1, Snip1, Meaf6, Gm12932, Zc3h12a, Stk40, Thrap3,
Trappc3, Adprs, Ago3, AU040320, Ncdn, Tmem35b, Ak2, Rbbp4, Zbtb8os, Marcksl1, Lck, Tmem234, Eif3i, Khdrbs1, Ptp4a2, Zcchc17, Snrnp40, Laptm5, Srsf4, Ythdf2, Taf12, Trnau1ap, Rcc1, Snora73a, Snhg3,
Med18, Sesn2, Gm12981, Dnajc8, Eya3, Stx12, Gm13033, Tmem222, Nudc, Gpn2, Pigv, Arid1a, Mtfr1l, Syf2, Gale, Lypla2, Eloa, ENSMUSG00000059291, Hnrnpr, ENSMUSG00000101493, Usp48, Ddost, Mul1, Capzb, Ubr4,
Sdhb, Necap2, Zbtb17, Spen, Prdm2, Pramel12, Zfp933, Miip, Fv1, Mthfr, Clcn6, Ubiad1, Mtor, Exosc10, Lzic, Nmnat1, Park7, Vamp3, Klhl21, Gm9768, Zbtb48, Nol9, Tas1r1, Icmt, Dffb,
Cep104, Lrrc47, Wrap73, Tprg1l, Rer1, Morn1, Ski, Faap20, Slc35e2, Cdk11b, Gm16023, Mrpl20, Ccnl2, Aurkaip1, Ints11, Cptp, Ube2j2, Gm25982, Gm37090, Tnfrsf18, Noc2l, Gatad1, Krit1, Ankib1, Dbf4,
Slc25a40, Dmtf1, Gm29254, Rsbn1l, A630072M18Rik, Armc10, Fbxl13, Pmpcb, Psmc2, Dnajc2, Orc5, 6030443J06Rik, Kmt2e, 5031425E22Rik, ENSMUSG00000105987, Rint1, Snhg26, Chpf2, Rheb, 1700096K18Rik, Insig1, Gm26608, Nom1, Ube3c, Dnajb6,
ENSMUSG00000053121, Tyms, Hadha, Hadhb, Ost4, Mpv17, ENSMUSG00000101678, Gtf3c2, Zfp513, Ppm1g, Zfp512, ENSMUSG00000106950, Gm43809, Mrpl33, Rbks, Babam2, Ppp1cb, Yes1, ENSMUSG00000107277, Gm43852, Uvssa, Slbp, ENSMUSG00000106834, Tmem129, Tacc3,
Rnf4, Slc75a1, Trmt44, Acox3, Bloc1s4, Gm43701, Mrfap1, Man2b2, Stx18, Zbtb49, Lyar, Tmem128, Wdr1, Bod1l, Cpeb2, Gm42555, Ncapg, 1600023N17Rik, ENSMUSG00000029089, Anapc4, Smim20, Tbc1d1, Tmem156, Wdr19, Pds5a,
Tmem33, Gm40314, Slc30a9, Ociad1, Scfd2, Srd5a3, Tmem165, Exoc1, Cep135, Srp72, Cenpc1, Uba6, Ythdc1, Utp3, Mob1b, Cox18, Gm9958, Ankrd17, Rchy1, Thap6, Cdkl2, Sdad1, Nup54, Mrpl1, Hnrnpd,
Hnrnpdl, Sec31a, Cops4, ENSMUSG00000087786, Mrps18c, Helq, Gm43511, ENSMUSG00000105826, Dr1, Pigg, Gm43081, Atp5me, ENSMUSG00000118523, Idua, Chfr, Golga3, ENSMUSG00000086247, Pgam5, Fbrsl1, Gm42596, Ep400, Gm15559, Tfip11, Usp30, Alkbh2,
Kctd10, Ube3b, Gltp, Mlec, Srsf9, Cox6a1, ENSMUSG00000107288, Gcn1, Rab35, 1110006O24Rik, Bicdl1, Prkab1, Suds3, ENSMUSG00000086047, Taok3, Rfc5, ENSMUSG00000086075, Fbxw8, Spring1, Rnft2, Rbm19, Ddx54, Rita1, Ptpn11, Rpl6,
Gm26205, Naa25, Acad12, Atxn2, Ppp1cc, Vps29, Rad9b, Arpc3, Psmd9, Vps37b, ENSMUSG00000106261, Arl6ip4, Kmt5a, Ddx55, Gtf2h3, Eif2b1, Atp6v0a2, Ubc, Gm10382, Dhx37, Gm43752, Slc15a4, Gm43474, Ran, Sfswap,
ENSMUSG00000104873, Zfp11, Chchd2, Rabgef1, Sbds, Tyw1, Rcc1l, B230377A18Rik, Gtf2ird2, Rfc2, Abhd11, Bcl7b, Nsun5, Rhbdd2, Por, Ssc4d, Polr2j, Lrwd1, Alkbh4, Fis1, Ufsp1, Mir8116, Pop7, 9130604C24Rik, Mospd3,
ENSMUSG00000105408, Ppp1r35, Zkscan1, Zscan21, Zfp113, Cops6, Ap4m1, Mcm7, Trappc14, 6330418K02Rik, Get4, Ints1, Psmg3, Gm26938, Mad1l1, Mrm2, Nudt1, Wipi2, Fbxl18, Zfp316, BC030343, Ints15, Gm42501, Zdhhc4, ENSMUSG00000089889,
Kdelr2, Gm20635, Rac1, Usp42, ENSMUSG00000097287, Eif2ak1, Ccz1, ENSMUSG00000093856, Pdap1, Bud31, Zkscan14, Zkscan5, Zfp655, Rnf6, Pan3, Pomp, Uspl1, Mm2pr, Hsph1, N4bp2l2, ENSMUSG00000097321, Rfc3, Vps50, Pon2, Sem1,
Sdhaf3, Gm26774, Rpa3, Umad1, Gm45062, Glcci1, Phf14, Wasl, Zfp800, Snd1, Rbm28, Calu, Tnpo3, Zc3hc1, Cep41, Copg2, ENSMUSG00000085321, Chchd3, Bpgm, Agbl3, Cyren, Cnot4, Stmp1, Mtpn, Zc3hav1,
Ift56, Ubn2, Slc37a3, Mkrn1, Gm10244, Adck2, Mrps33, Ssbp1, Trbv31, Zfp777, ENSMUSG00000092928, Lrrc61, Gimap6, Gimap5, Malsu1, Ccdc126, Spmip4, Tax1bp1, Gm43966, Gars1, Lsm5, Avl9, Smarcad1, Serbp1, Krcc1,
Mir8112, Usp39, 0610030E20Rik, Rnf181, Tgoln1, Aup1, Htra2, Pcgf1, Mrpl53, ENSMUSG00000087578, Mogs, Ino80b, Dguok, Nagk, Spr, Cct7, Pradc1, Tprkb, Nat8f1, Snrpg, C87436, Pcbp1, 1600020E01Rik, Snrnp27, Aak1,
2610306M01Rik, Gfpt1, Rab43, Isy1, Rab7, Eefsec, ENSMUSG00000107561, Ruvbl1, Sec61a1, Gm44430, Xpc, Lsm3, Gm45217, Ccdc174, Gm44712, Rbsn, Slc25a26, Kbtbd8, ENSMUSG00000085413, Tmf1, Uba3, Shq1, Trnt1, Thumpd3, Gm43868,
Mtmr14, Ogg1, Gm15492, Tada3, Arpc4, Jagn1, Emc3, Fancd2, Sec13, Atg7, Mkrn2, Raf1, ENSMUSG00000107994, Zfp422, Zfp239, Hnrnpf, ENSMUSG00000042087, Gm43863, Csgalnact2, Bms1, Adipor2, Rad52, ENSMUSG00000097831, Wnk1, Kdm5a,
Atp6v1e1, Bcl2l13, Bid, Gm44148, M6pr, Gm5112, Necap1, Phb2, Emg1, Grcc10, Rnu7, Tpi1, Mlf2, Cops7a, Zfp384, Ing4, Gm44597, Nop2, Mrpl51, Ncapd2, ENSMUSG00000030337, Ndufa9, Itfg2, Ddx47, Wbp11,
BC049715, Strap, Pyroxd1, Recql, Golt1b, Stk38l, Mrps35, Ccdc91, ENSMUSG00000072660, Ergic2, 4732416N19Rik, Ipo8, 2610017A05Rik, Caprin2, Amn1, Resf1, Tfpt, Prpf31, Hspbp1, Rpl28, Zfp579, Zfp524, Fiz1, Gm44973, Zfp865,
Zfp580, U2af2, Gm45133, Epn1, Zfp787, Gm45841, Gm36371, Gm45069, Zfp28, Gm16306, Smim17, Zfp954, Gm44697, ENSMUSG00000098900, ENSMUSG00000110105, Zfp606, Zfp110, Rps5, Zfp324, Zbtb45, Chmp2a, Ube2m, Nop53, ENSMUSG00000093249, Meis3,
Dhx34, Ccdc9, Ap2s1, Slc1a5, Calm3, Sympk, Foxa3, Dmwd, Qpctl, Snrpd2, Vasp, Gm44698, Ercc1, Trappc6a, Bloc1s3, Gemin7, Clasrp, Gm16174, Zfp180, Zfp235, Zfp93, Kcnn4, Smg9, Arhgef1, Ccdc97,
Hnrnpul1, Egln2, Rab4b, Itpkc, Pld3, 2310022A10Rik, Akt2, Zfp60, Zfp59, Zfp780b, Psmc4, Fbl, ENSMUSG00000109015, Supt5, Rps16, ENSMUSG00000077711, Zfp36, Gm44710, Pak4, Samd4b, Rinl, Map4k1, Eif3k, Psmd8, Yif1b,
Zfp84, Zfp420, Zfp27, Mir7668, Zfp568, Zfp14, Cox6b1, ENSMUSG00000104113, Uba2, Garre1, Dpy19l3, Uri1, Ccne1, 1600014C10Rik, Zfp619, AW146154, Gm20449, 2610021A01Rik, Zfp141, Zfp715, Zfp719, Nr1h2, Vrk3, Zfp473, Akt1s1,
Tbc1d17, Mir707, Pnkp, Med25, Fuz, Ap2a1, Scaf1, Nosip, Prrg2, Rps11, Rpl13a, Pih1d1, Aldh16a1, Cd37, Gys1, Ruvbl2, Nucb1, Bcat2, Sphk2, Rpl18, ENSMUSG00000003271, ENSMUSG00000109602, Grwd1, ENSMUSG00000110020, Odad1,
Gm45442, Saal1, Gtf2h1, Hps5, Tsg101, Spty2d1, Gm32031, Zdhhc13, Htatip2, Fancf, Tubgcp5, Herc2, Gm34121, Atp10a, Mkrn3, Mphosph10, Mcee, Tm2d3, Selenos, Gm45081, Mef2a, Lrrc28, Gm44686, Det1, ENSMUSG00000108791,
Aen, Isg20, Fanci, Polg, ENSMUSG00000108599, Pex11a, Wdr93, Ap3s2, ENSMUSG00000097699, Cib1, Gdpgp1, Ngrn, Vps33b, Wdr73, Sec11a, Rps17, 2900076A07Rik, Ramac, Btbd1, Efl1, Saxo2, Il16, Hikeshi, Eed, E230029C05Rik,
Crebzf, Tmem126a, Gm44907, Ccdc90b, Ankrd42, Gm37008, Ddias, Nars2, C230038L03Rik, Alg8, Ndufc2, Ints4, Clns1a, Rsf1os2, Rps3, Snord15a, Rnf169, Pold3, Ppme1, C2cd3, Ucp2, Coa4, Mrpl48, Anapc15, Lrrc51,
Xntrpc, Rnf121, Xndc1, Pgap2, Nup98, Trim68, Trim12a, Gm15133, Arfip2, ENSMUSG00000089847, Gm45799, Rrp8, Ilk, Taf10, Eif3f, Tmem9b, 4930431P19Rik, Tmem41b, Ipo7, Ctr9, Btbd10, Far1, Snord14a, Rps13, Gm44777,
Rps15a, Ccp110, Vps35l, ENSMUSG00000108979, Knop1, Iqck, Rexo5, Eri2, Mosmo, ENSMUSG00000097343, Cog7, Gm44987, Ubfd1, Ears2, Dctn5, Palb2, Tnrc6a, Lcmt1, Kdm8, Nsmce1, Katnip, Gtf3c1, Xpo6, Rabep2, Sh2b1,
Tufm, Atxn2l, Eif3c, Gm25579, Bola2, Slx1b, Coro1a, Ppp4c, Ino80e, Hirip3, Kif22, AI467606, Spn, Cd2bp2, ENSMUSG00000000486, Zfp553, Zfp768, Zfp747, Zfp688, Phkg2, Gm28198, Rnf40, Cfap119, Zfp629, Fbxl19,
Zfp668, Zfp646, Kat8, Armc5, Zfp696, Sec23ip, Gm44672, Wdr11, Nsmce4a, 2310057M21Rik, Edrf1, Zfp511, Tubgcp2, Mtg1, Bet1l, Ric8a, Gm45785, Sirt3, Psmd13, Pgghg, Hras, Lrrc56, Phrf1, Chid1, Tollip,
Mob2, Mrpl23, Tspan32os, Tssc4, Cars1, ENSMUSG00000086828, Fadd, Xab2, Pet100, Trappc5, Gm45231, Snapc2, Ccl25, Elavl1, Zfp958, Gm7461, Gm6410, Lig4, Abhd13, Naxd, Cars2, Ing1, Arhgef7, Tubgcp3, 4931415C17Rik,
Cul4a, Pcid2, Cdc16, Champ1, Mcph1, Agpat5, Xkr5, Atp7b, Alg11, Slc25a15, 1810012K16Rik, Smim19, Slc20a2, Ikbkb, Golga7, Gm45412, Letm2, ENSMUSG00000043794, Lsm1, Bag4, Rnf170, Hook3, Gm45692, Thap1, Plpbp,
ENSMUSG00000091154, Brf2, Mak16, Ppp2cb, Ubxn8, Gsr, Leprotl1, Tnks, ENSMUSG00000054247, Eri1, Tusc3, Frg1, Cfap97, Cenpu, Casp3, Primpol, Rwdd4a, Trappc11, Cdkn2aip, E030037K01Rik, Spcs3, Fbxo8, Cep44, Hpf1, Clcn3,
ENSMUSG00000045746, Tmem192, Gm45242, Zfp930, Gm10033, Zfp869, Atp13a1, Zfp866, Ndufa13, Tssk6, Gatad2a, Sugp1, Mau2, Borcs8, Rfxank, ENSMUSG00000079033, Cope, Ddx49, Uba52, Kxd1, Gm45546, Lsm4, Pik3r2, ENSMUSG00000100691, Mast3,
Il12rb1, Rpl18a, Map1s, Use1, Babam1, Dda1, Gtpbp3, Jak3, Zfp709, Zfp617, Zfp961, Rab8a, Gm16091, Fam32a, Ap1m1, Klf2, Cherp, Tmem38a, Smim7, Mcm5, Tmem184c, Usp38, Noazfp, Elmod2, Ndufb7,
Tecr, Dnajb1, Pkn1, Ddx39a, Adgre5, Mir27a, Mir24-2, Mir23a, Gm26532, Mir3074-2, D8Ertd738e, Yju2b, Gm50464, Gadd45gip1, Rad23a, Farsa, Junb, Dhps, Wdr83, Wdr83os, Man2b1, Dnaja2, Lonp2, N4bp1, ENSMUSG00000098434,
Tent4b, Chd9, Aktip, Nudt21, Ogfod1, Psme3ip1, Rspry1, Polr2c, Usb1, Zfp319, Cfap20, Csnk2a2, Gins3, Setd6, Terb1, Ciao2b, Cbfb, ENSMUSG00000064494, E2f4, Tmem208, Fbxl9, Thap11, Edc4, Nfatc3, Slc7a6,
Slc7a6os, Prmt7, Utp4, Chtf8, Derpc, Pdf, Cog8, Nip7, Terf2, Mir7075, Cyb5b, Nfat5, Psmd7, Txnl4b, Dhx38, Dhodh, Ap1g1, Cmtr2, Vac14, Ddx19a, Ddx19b, Exosc6, Gabarapl2, Adat1, Kars1,
Terf2ip, Mon1b, 4933408N05Rik, Atmin, Hsbp1, Mlycd, Taf1c, Cotl1, Zdhhc7, A130014A01Rik, Cox4i1, Emc8, Gm27021, Map1lc3b, Klhdc4, ENSMUSG00000077421, Zc3h18, Ankrd11, 2810013P06Rik, Spg7, Chmp1a, Spata33, Cdk10, Vps9d1, Zfp276,
Nup133, Gm45890, Taf5l, Cog2, Arv1, Ttc13, Fsaf1, Gnpat, Sprtn, Exoc8, Egln1, Tsnax, Coa6, Gm26397, Tomm20, Rbm34, Zfp1006, Gm10717, Msantd4, Dcun1d5, Dync2h1, Birc2, Sesn3, Cwc15, Kdm4d,
Mre11a, Ankrd49, Med17, Bkgd, Taf1d, Cep295, Chordc1, Zfp558, Zfp317, Zfp560, ENSMUSG00000110910, Zfp26, Zfp426, Zfp266, Zfp846, Fbxl12os, Gm48069, Fbxl12, Ubl5, Ppan, Eif3g, Dnmt1, Icam1, Fdx2, Gm49373,
Tyk2, Cdc37, Kri1, Yipf2, Timm29, Prkcsh, Odad3, Zfp653, Gm16845, Gm49318, Elof1, ENSMUSG00000111856, Dpy19l1, Gm47772, Herpud2, Gm29642, Septin7, Aplp2, Dcps, Srpra, Foxred1, Rpusd4, Sir2l1, Stt3a, Gm26787,
Ccdc15, Msantd2, Tbrg1, Zfp202, Hspa8, Tbcel, Arhgef12, Hinfp, Hmbs, Hyou1, ENSMUSG00000111088, Slc37a4, Rps25, Trappc4, Ddx6, Arcn1, Ift46, Ube4a, Mpzl3, Gm48840, Pcsk7, Rnf214, Pafah1b2, Zpr1, Bud13,
Gm5617, Rbm7, Sdhd, Timm8b, Pih1d2, Nkapd1, Ddx10, Fbxo22, Pstpip1, Hmg20a, Peak1, Imp3, Snupn, Man2c1, Man2c1os, Neil1, Fam219b, ENSMUSG00000097445, Edc3, Clk3, Arid3b, Ubl7, Pml, Stoml1, Arih1,
Pkm, Lrrc49, Rplp1, Fem1b, Map2k5, Rab11a, Ints14, Dpp8, ENSMUSG00000095892, Pdcd7, Zfp609, Trip4, Csnk1g1, Ppib, Snx1, Rps27l, Tpm1, Bnip2, Gm28731, Gtf2a2, Mindy2, Polr2m, Tcf12, Gm44503, Dnaaf4,
ENSMUSG00000096559, Ccpg1, Pierce2, Pigb, Pigbos1, Rsl24d1, Arpp19, Mapk6, 4933433G15Rik, ENSMUSG00000109032, Gclc, ENSMUSG00000065037, C920006O11Rik, Eef1a1, Cox7a2, Cdc50a, 4930429F24Rik, Bcl2a1d, Gm37560, ENSMUSG00000102097, Pxylp1, Mrps22, Dbr1, Msl2, Cep63,
Anapc13, Topbp1, Uba5, Acad11, Dnajc13, Gm37563, Mrpl3, Atp2c1, Pik3r4, Rpl29, Rad54l2, Hemk1, Tusc2, Hyal3, Naa80, ENSMUSG00000102324, Rbm6, Traip, Apeh, Nicn1, Rhoa, Tcta, Usp4, Klhdc8b, Ccdc71,
Usp19, Qars1, Dalrd3, Wdr6, Arih2, Slc25a20, Uqcrc1, Shisa5, Ccdc51, Tma7, Dhx30, Smarcc1, Elp6, Kif9, Klhl18, Lrrfip2, Pdcd6ip, Ubp1, Cnot10, Cmtm6, Azi2, Dlec1, Oxsr1, Wdr48, Gm2449,
Gorasp1, Ttc21a, Csrnp1, Slc25a38, Rpsa, Eif1b, D830035M03Rik, 5830454E08Rik, Ulk4, ENSMUSG00000110863, Zfp445, Lztfl1, Fyco1, ENSMUSG00000110834, Plp2, Wdr45, Gm45208, Gripap1, Otud5, Slc35a2, Was, Med14, Gm14634, Ddx3x, Slc25a5,
Rpl39, Nkap, Ndufa1, Rnf113a1, Zbtb33, Mcts1, Thoc2, Xiap, Utp14a, Slc25a14, Rbmx2, Rap2c, Ids, Zfp275, Bcap31, Abcd1, Hcfc1, ENSMUSG00000015290, Ikbkg, G6pdx, Prkx, Pola1, Eif2s3x, Klhl15, Las1l,
Msn, Igbp1, Pdzd11, Kif4, Nono, Ogt, Rps4x, Rlim, Abcb7, 5530601H04Rik, Pbdc1, Atp7a, Brwd3, 2810403D21Rik, Chm, Cstf2, Rpl36a, Morf4l2, Prps1, Nxt2, Apex2, Fam120c, A230072E10Rik, Phf8, Ribc1,
Smc1a, Mbtps2, Bclaf3, Ap1s2, Siah1b, Gemin8, Tceanc, Gm15232, Msl3, Hccs, Gm15246, Eif2s3y, Mrpl15, Lypla1, Gm37988, Atp6v1h, Mybl1, Snord87, Arfgef1, Terf1, Ly96, Mcm3, Kcnq5, Smap1, Ptpn18,
ENSMUSG00000100280, Fam168b, Arid5a, Cnnm4, Actr1b, Tmem131, Tsga10, Gm26805, Eif5b, Aff3, Chst10, Poglut2, Bivm, Ercc5, Slc39a10, Gls, Nab1, Gm37242, Mfsd6, Gtf3c3, Coq10b, ENSMUSG00000103030, Mars2, 1700066M21Rik, 4930558J18Rik,
Kctd18, Gm37760, Stradb, Trak2, Icos, Eef1b2, Ndufs1, ENSMUSG00000098850, Klf7, Gm28981, Ccnyl1, 2810408I11Rik, Pikfyve, Idh1, Lancl1, Atic, ENSMUSG00000093956, Aamp, Pnkd, Ttll4, Farsb, Acsl3, Utp14b, Wdfy1, Gm37645,
Dock10, Fbxo36, Ptma, Inpp5d, Per2, Ndufa10, Hdlbp, Ing5, Relch, Pign, Bcl2, Kdsr, Gm27184, Tmem185b, Ptpn4, Gm37772, Ccnt2, 2900009J06Rik, Rab3gap1, Mcm6, Mapkapk2, Srgap2, Fam72a, Ctse, Zbed6,
Zc3h11a, Tmem183a, Ipo9, Zfp281, Platr23, Ptprc, Zbtb41, Aspm, Rgs2, Ivns1abp, ENSMUSG00000100954, Dhx9, Cep350, ENSMUSG00000102833, Axdnd1, Cop1, Rabgap1l, Zbtb37, Gas5, Gm26224, Gm22357, Gm22489, Snord47, Gm50452, Gm25789,
Snord80, ENSMUSG00000105780, Prdx6, Prrc2c, Mettl18, Firrm, Slc19a2, Sft2d2, Cd247, Pogk, Aldh9a1, B4galt3, Ufc1, Alyref2, ENSMUSG00000094668, Slamf1, ENSMUSG00000104351, 4933439K11Rik, Ifi214, Ifi208, Or10aa1, Olfr1566-ps1, Sdccag8, Cep170, Ahctf1,
ENSMUSG00000073486, Psen2, Gm31728, Itpkb, ENSMUSG00000055676, H3f3a, H3f3aos, Pycr2, Degs1, Dusp10, 1700056E22Rik, Flvcr1, ENSMUSG00000097845, D730003I15Rik, Lpgat1, Zbtb2, Lrp11, Pcmt1, Ppil4, Ginm1, Zc3h12d, Tab2, Rab32, Fbxo30, ENSMUSG00000097007,
Stx11, Gm37299, Cited2, Bclaf1, ENSMUSG00000069713, Ahi1, Myb, Sgk1, Med23, Epb41l2, Hint3, Zup1, Rwdd1, Calhm6, Traf3ip2, Gm16364, Gm31992, Cdk19, Cd164, Afg1l, Ostm1, Qrsl1, Rtn4ip1, Crybg1, ENSMUSG00000075162,
Gopc, Asf1a, Mcm9, P4ha1, Dnajb12, Ddit4, Anapc16, Ascc1, Sgpl1, Ccar1, Dna2, Gm31763, Jmjd1c, Egr2, Gm47078, Zwint, Adora2a, Cabin1, Gstt2, Pcnt, Lss, Slc19a1, Adarb1, Itgb2, ENSMUSG00000112641,
2610008E11Rik, Kiss1r, R3hdm4, Arid3a, Cnn2, Arhgap45, Ndufs7, Mbd3, Tcf3, Klf16, Csnk1g2, Ap3d1, Dot1l, Oaz1, Pias4, Apba3, Mrpl54, Pip5k1c, Fzr1, Gna11, Zfp873, Cry1, ENSMUSG00000112326, Fbxo7, ENSMUSG00000097692,
Hsp90b1, Ttc41, ENSMUSG00000092686, ENSMUSG00000054027, Washc3, Gnptab, Bltp3b, Tmpo, Ndufa12, Socs2, 5730420D15Rik, Eea1, Galnt4, Gm48768, ENSMUSG00000112082, Gm34983, Rlig1, Osbpl8, Phlda1, Cnot2, Gm31593, Gm26579, Yeats4, Gm48772, Cpm,
Mdm2, Rap1b, Saxo6, Helb, Tmbim4, Rassf3, ENSMUSG00000111926, Tbk1, Kics2, Mirlet7i, ENSMUSG00000112237, Atp23, Ctdsp2, Mettl1, Eef1akmt3, Pip4k2c, Arhgap9, Stat6, Ptges3, Atp5f1b, ENSMUSG00000111947, Cs, Ikzf4, Gm26876, Bloc1s1,
Drg1, Limk2, Morc2a, Tug1, Osm, Nf2, Ewsr1, Rhbdd3, Xbp1, Mrps24, Snora9, Snhg15, Hus1, Fignl1, Fbxo48, Eldr, Ppp3r1, Pno1, Dnaaf10, Slc1a4, Peli1, Vps54, Tmem17, Xpo1, Rel,
Pnpt1, Prorsd1, ENSMUSG00000085165, Acyp2, Mpg, Spdl1, Nudcd2, Hmmr, Ccng1, Gm12148, Cyfip2, Irgm1, Maml1, Canx, Trappc2b, Skp1, Vdac1, Aff4, Cdc42se2, Hint1, Ccdc69, Galnt10, Irgm2, Igtp, Trim17,
H2ac25, H2bc26, ENSMUSG00000106175, Guk1, Mrpl55, 2610507I01Rik, Flcn, ENSMUSG00000087249, 4930412M03Rik, Llgl1, Shmt1, Ulk2, Akap10, Ncor1, Ubb, ENSMUSG00000087120, Trpv2, Lrrc75a, Mmgt2, Ctc1, Aurkb, Snord118, Aloxe3, Senp3, Tnfsf13os,
Plscr3, Mink1, Spag7, Nlrp1a, Nlrp1b, Txndc17, 4933427D14Rik, Gm57849, Mybbp1a, Zzef1, Cyb5d2, ENSMUSG00000105756, Ncbp3, Cluh, Myo1c, Ywhae, Dbil5, Gemin4, Blmh, Ssh2, Bltp2, Spag5, Ccnq, Nf1, Rab11fip4os1
